Organism: Mus musculus
Source: miEAA, miRWalk GO mature

microRNAs (15):
mmu-let-7b-5p, mmu-miR-136-5p, mmu-miR-149-5p, mmu-miR-15a-5p, mmu-miR-17-5p, mmu-miR-223-3p, mmu-miR-24-3p, mmu-miR-26a-5p, mmu-miR-301b-3p, mmu-miR-33-5p, mmu-miR-340-5p, mmu-miR-425-5p, mmu-miR-758-3p, mmu-miR-7b-5p, mmu-miR-9-5p

microRNA set: GO0031267 small gtpase binding
